Coxsackievirus A1 2C
Homo sapiens, Enrichr library Virus-Host PPI P-HIPSTer 2020

Set type: human proteins that interact, or are predicted to interact, with a virus or viral protein
Resource: http://phipster.org/

Genes (30):
- TERF2 (telomeric repeat binding factor 2)
- STAT1 (signal transducer and activator of transcription 1)
- OSBPL1A (oxysterol binding protein like 1A)
- STAT3 (signal transducer and activator of transcription 3)
- SPG7 (SPG7 matrix AAA peptidase subunit, paraplegin)
- YWHAE (tyrosine 3-monooxygenase/tryptophan 5-monooxygenase activation protein epsilon)
- RAD23B (RAD23 nucleotide excision repair protein B)
- NOTCH4 (notch receptor 4)
- ATM (ATM serine/threonine kinase)
- ANK2 (ankyrin 2)
- FIGNL1 (fidgetin like 1)
- KATNAL1 (katanin catalytic subunit A1 like 1)
- YWHAH (tyrosine 3-monooxygenase/tryptophan 5-monooxygenase activation protein eta)
- GRB2 (growth factor receptor bound protein 2)
- YWHAG (tyrosine 3-monooxygenase/tryptophan 5-monooxygenase activation protein gamma)
- TAP2 (transporter 2, ATP binding cassette subfamily B member)
- PSMC4 (proteasome 26S subunit, ATPase 4)
- FN1 (fibronectin 1)
- YWHAQ (tyrosine 3-monooxygenase/tryptophan 5-monooxygenase activation protein theta)
- UBC (ubiquitin C)
- ILK (integrin linked kinase)
- TERF1 (telomeric repeat binding factor 1)
- PSMC1 (proteasome 26S subunit, ATPase 1)
- BRCA1 (BRCA1 DNA repair associated)
- YWHAB (tyrosine 3-monooxygenase/tryptophan 5-monooxygenase activation protein beta)
- SFN (stratifin)
- YWHAZ (tyrosine 3-monooxygenase/tryptophan 5-monooxygenase activation protein zeta)
- VCP (valosin containing protein)
- TK1 (thymidine kinase 1)
- SRC (SRC proto-oncogene, non-receptor tyrosine kinase)
